Organism: Drosophila melanogaster
Source: FlyEnrichr library GO Biological Process GeneRIF Predicted zscore
Set type: genes predicted for the term from their co-expression with genes already linked to it

Genes (56):
- S (Star)
- grn (grain)
- mirr (mirror)
- TBPH (TAR DNA-binding protein-43 homolog)
- chn (charlatan)
- comm (commissureless)
- dally (division abnormally delayed)
- wit (wishful thinking)
- ewg (erect wing)
- Rbfox1 (RNA-binding Fox protein 1)
- Ten-a (Tenascin accessory)
- vvl (ventral veins lacking)
- ths (thisbe)
- Antp (Antennapedia)
- drl (derailed)
- hth (homothorax)
- Nrg (Neuroglian)
- dlg1 (discs large 1)
- fz (frizzled)
- cpo (couch potato)
- fj (four-jointed)
- Egfr (Epidermal growth factor receptor)
- kn (knot)
- pyr (pyramus)
- mid (midline)
- fz2 (frizzled 2)
- grh (grainy head)
- Sema2b (Semaphorin 2b)
- Inx2 (Innexin 2)
- Toll-6 (Toll-6)
- gcm (glial cells missing)
- elav (embryonic lethal abnormal vision)
- sog (short gastrulation)
- noc (no ocelli)
- rg (rugose)
- hid (head involution defective)
- Sdc (Syndecan)
- fwe (flower)
- elB (elbow B)
- hbs (hibris)
- trn (tartan)
- Delta (delta)
- Blimp-1 (Blimp-1)
- Pur-alpha (Purine-rich binding protein-alpha)
- Dll (Distal-less)
- nmo (nemo)
- Rtnl1 (Reticulon-like1)
- Fas3 (Fasciclin 3)
- AGO1 (Argonaute-1)
- Eph (Eph receptor tyrosine kinase)
- PlexB (Plexin B)
- Inx3 (Innexin 3)
- numb (numb)
- ogre (optic ganglion reduced)
- salm (spalt major)
- ed (echinoid)

Gene list: ornithine metabolic process (GO:0006591)
